Organism: Homo sapiens
Source: RegNetwork

Targets (15):
- ABHD16A (abhydrolase domain containing 16A, phospholipase)
- CHD1 (chromodomain helicase DNA binding protein 1)
- CHD3 (chromodomain helicase DNA binding protein 3)
- CYCS (cytochrome c, somatic)
- ESR1 (estrogen receptor 1)
- HNRNPA1 (heterogeneous nuclear ribonucleoprotein A1)
- HNRNPD (heterogeneous nuclear ribonucleoprotein D)
- HNRNPK (heterogeneous nuclear ribonucleoprotein K)
- POLR2A (RNA polymerase II subunit A)
- SAFB2 (scaffold attachment factor B2)
- SREK1 (splicing regulatory glutamic acid and lysine rich protein 1)
- SRPK1 (SRSF protein kinase 1)
- SRSF9 (serine and arginine rich splicing factor 9)
- TAF15 (TATA-box binding protein associated factor 15)
- TJP2 (tight junction protein 2)

Regulator: SAFB (scaffold attachment factor B)
